# AR

Organism: Homo sapiens
Source: Harmonizome dataset Hub Proteins Protein-Protein Interactions
Set type: hub protein
Association: protein-hub protein associations from aggregated protein-protein interaction data
Measurement: association by data aggregation

androgen receptor. The androgen receptor gene is more than 90 kb long and codes for a protein that has 3 major functional domains: the N-terminal domain, DNA-binding domain, and androgen-binding domain. The protein functions as a steroid-hormone activated transcription factor. Upon binding the hormone ligand, the receptor dissociates from accessory proteins, translocates into the nucleus, dimerizes, and then stimulates transcription of androgen responsive genes. This gene contains 2 polymorphic trinucleotide repeat segments that encode polyglutamine and polyglycine tracts in the N-terminal transactivation domain of its protein. Expansion of the polyglutamine tract causes spinal bulbar muscular atrophy (Kennedy disease). Mutations in this gene are also associated with complete androgen insensitivity (CAIS). Two alternatively spliced variants encoding distinct isoforms have been described. [provided by RefSeq, Jul 2008] (NCBI Entrez Gene Database, 367)

Genes (235):
NSD2, MED14, NCOA6, GAK, RAF1, NCOR1, MYBBP1A, HSPB2, NR3C2, RNASEL, TGFB1I1, SP1, SMARCC1, MDM2, CDK6, ERG, FHL2, HHAT, GSK3A, HNF4A, UBC, POU2F1, ESR1, UBE3A, NR0B1,
PSPC1, EGR1, EGFR, KAT2B, ACTB, PARK7, PKLR, NSD1, FOXA1, YWHAQ, NPAS2, NLRP10, GSK3B, MAPK8, TBP, CDK1, STAT3, GATA3, TDG, ZMIZ1, AURKA, CASP3, PRPF6, REL, SVIL,
HIF1A, MAPK3, CASP1, RUVBL1, CDC37, KDM5B, SMARCD1, DENND5A, UXT, TRIP4, IARS1, RREB1, UBE2I, KDM4D, MAPK14, DCC, RELA, SRY, DAP3, IDE, PARP1, RCHY1, RNF4, CTNNB1, STUB1,
IRF1, ETV5, NR3C1, RAD54L2, TRIM68, PMEPA1, PLAGL1, PRMT1, MDN1, APOL2, AHR, GRIP1, TRIM3, CDC25A, PATZ1, PRKCA, FOXO1, NONO, APPBP2, SMAD1, XRCC5, PAX3, CASP7, NCOA1, RB1,
HDAC7, RNF14, TNK2, HDAC1, HIPK3, CEBPA, TMF1, BAG1, KIF1A, EP300, NRIP1, ZBTB1, SRCAP, GTF2F2, KIFAP3, PIAS3, SMARCA2, RAC3, CASP8, KDM1A, NCOR2, PIAS2, PXN, ZMIZ2, NR5A1,
PIAS4, PIK3R1, CCNH, HMGB1, GAPDH, PIAS1, WIPI1, KAT5, SMARCE1, BRCA1, CUL4B, PELP1, CDK7, AR, SPDEF, SELENBP1, PAX5, ZBTB16, NCOA3, CCND1, NISCH, SLC25A4, ATF2, PRKDC, NCOA2,
POU5F1, RAD9A, NR2C2, SPOP, DAXX, TGIF1, AKT1, CREBBP, GADD45GIP1, TRIM24, HDAC3, TSG101, CDK9, JUN, PAK1, RUNX2, CTDSP2, GTF2F1, TLE5, PRDX1, PTEN, PA2G4, SRC, KDM4A, SREBF1,
TCF4, NFKB1, MLH3, FLNA, MAGEA11, SMARCA4, RPS6KA3, FOS, SMAD4, TP53, DDC, RAN, KLK2, IL6ST, SIRT1, SFPQ, KAT7, POU2F2, DCAF6, MED1, CDC25B, RBAK, GSN, SUMO1, CAV1,
RUNX1, ADAM10, SMAD3, RANBP9, CALR, CALM1, PSMC3IP, PNRC1, HSP90AA1, HSPA1A, PAK6, NR0B2, IFI16, NR2C1, MED24, HMGB2, SART3, COX5B, ZNF318, PNRC2, TCF3, NCOA4, HDAC4, PHB1, JMJD1C,
EFCAB6, PPID, MED12L, GTF2H1, MAPK1, XRCC6, CEBPB, RACK1, GATA4, CCNE1

Link: http://www.ncbi.nlm.nih.gov/gene/367
